Organism: Rattus norvegicus
Source: Gene Ontology annotations
Aspect: biological process
Evidence codes: ISO sequence orthology

Genes annotated directly (1):
- Cyp2d4 (cytochrome P450, family 2, subfamily d, polypeptide 4): involved in, ISO

GO term: negative regulation of organofluorine metabolic process
Any process that decreases the rate, frequency or extent of the chemical reactions and pathways involving organofluorine compounds, as carried out by individual cells.
Identifier: GO:0090350
Parent terms: is a negative regulation of metabolic process; is a regulation of organohalogen metabolic process
Regulates: negatively regulates organofluorine metabolic process
